fatty acid transmembrane transporter activity (GO:0015245)
Homo sapiens, miEAA, GO Annotations indirect mature

microRNAs (242):
hsa-let-7b-5p, hsa-miR-7106-5p, hsa-miR-26b-5p, hsa-miR-6780a-5p, hsa-miR-4747-5p, hsa-miR-520e-3p, hsa-miR-548b-5p, hsa-miR-7703, hsa-miR-335-5p, hsa-miR-6779-5p, hsa-miR-5196-5p, hsa-miR-6130, hsa-miR-1260a, hsa-miR-4768-3p, hsa-miR-125a-3p, hsa-miR-559, hsa-miR-455-3p, hsa-miR-764, hsa-miR-302e, hsa-miR-155-5p, hsa-miR-7113-3p, hsa-miR-6083, hsa-miR-20b-5p, hsa-miR-2113, hsa-miR-20a-5p,
hsa-miR-548ae-5p, hsa-miR-4756-5p, hsa-miR-3151-5p, hsa-miR-6729-3p, hsa-miR-518c-5p, hsa-miR-526b-5p, hsa-miR-4740-3p, hsa-miR-365b-3p, hsa-miR-520d-3p, hsa-miR-5694, hsa-miR-1913, hsa-miR-548h-5p, hsa-miR-548bb-5p, hsa-miR-552-3p, hsa-miR-4746-3p, hsa-miR-519d-3p, hsa-miR-6516-5p, hsa-miR-6840-3p, hsa-miR-508-5p, hsa-miR-124-3p, hsa-miR-1249-5p, hsa-miR-211-5p, hsa-miR-6780b-5p, hsa-miR-4257, hsa-miR-5088-3p,
hsa-miR-19a-3p, hsa-miR-3680-5p, hsa-miR-330-5p, hsa-miR-4798-3p, hsa-miR-6866-3p, hsa-miR-4489, hsa-miR-2052, hsa-miR-548ap-5p, hsa-miR-3191-5p, hsa-miR-4433a-3p, hsa-miR-6894-5p, hsa-miR-149-3p, hsa-miR-7154-3p, hsa-miR-6511a-3p, hsa-miR-1224-3p, hsa-miR-4793-3p, hsa-miR-3121-5p, hsa-miR-4695-5p, hsa-miR-1321, hsa-miR-6867-3p, hsa-miR-6785-5p, hsa-miR-7151-3p, hsa-miR-3977, hsa-miR-548w, hsa-miR-1827,
hsa-miR-4287, hsa-miR-17-5p, hsa-miR-3612, hsa-miR-4635, hsa-miR-548am-5p, hsa-miR-6515-5p, hsa-miR-6511a-5p, hsa-miR-19b-2-5p, hsa-miR-4685-3p, hsa-miR-7155-5p, hsa-miR-5191, hsa-miR-6773-3p, hsa-miR-6129, hsa-miR-23a-3p, hsa-miR-548ak, hsa-miR-6715a-3p, hsa-miR-7977, hsa-miR-548y, hsa-miR-5589-5p, hsa-miR-6872-5p, hsa-miR-106b-5p, hsa-miR-5186, hsa-miR-215-3p, hsa-miR-6134, hsa-miR-4691-3p,
hsa-miR-5004-5p, hsa-miR-3937, hsa-miR-30d-5p, hsa-miR-548o-5p, hsa-miR-3929, hsa-miR-3170, hsa-miR-147a, hsa-miR-1273h-5p, hsa-miR-570-3p, hsa-miR-30b-3p, hsa-miR-6778-3p, hsa-miR-548c-5p, hsa-miR-4498, hsa-miR-3689c, hsa-miR-4725-3p, hsa-miR-185-3p, hsa-miR-1233-5p, hsa-miR-19b-1-5p, hsa-miR-5787, hsa-miR-619-5p, hsa-miR-193b-5p, hsa-miR-665, hsa-miR-150-5p, hsa-miR-4492, hsa-miR-302d-3p,
hsa-miR-4684-5p, hsa-miR-4731-5p, hsa-miR-302b-3p, hsa-miR-188-5p, hsa-miR-6827-3p, hsa-miR-4723-3p, hsa-miR-16-5p, hsa-miR-19b-3p, hsa-miR-762, hsa-miR-1-3p, hsa-miR-6086, hsa-miR-6769b-3p, hsa-miR-6855-5p, hsa-miR-377-5p, hsa-miR-7107-5p, hsa-miR-5692a, hsa-miR-7854-3p, hsa-miR-5690, hsa-miR-4779, hsa-miR-6818-5p, hsa-miR-574-5p, hsa-miR-6778-5p, hsa-miR-6797-5p, hsa-miR-103a-2-5p, hsa-miR-6793-3p,
hsa-miR-512-3p, hsa-miR-3614-5p, hsa-miR-6832-3p, hsa-miR-6883-5p, hsa-miR-6511b-3p, hsa-miR-6127, hsa-miR-526b-3p, hsa-miR-340-3p, hsa-miR-6500-3p, hsa-miR-19a-5p, hsa-miR-6799-5p, hsa-miR-548ay-5p, hsa-miR-548ad-5p, hsa-miR-6867-5p, hsa-miR-548d-5p, hsa-miR-18a-3p, hsa-miR-3934-5p, hsa-miR-548a-5p, hsa-miR-199a-5p, hsa-miR-302c-3p, hsa-miR-93-5p, hsa-miR-6771-3p, hsa-miR-520g-3p, hsa-miR-449b-3p, hsa-miR-520a-3p,
hsa-miR-548aq-5p, hsa-miR-6133, hsa-miR-7160-5p, hsa-miR-5089-5p, hsa-miR-92a-2-5p, hsa-miR-6764-3p, hsa-miR-4469, hsa-miR-186-3p, hsa-miR-3183, hsa-miR-548ab, hsa-miR-3689a-3p, hsa-miR-3689b-3p, hsa-miR-106a-5p, hsa-miR-4728-5p, hsa-miR-365a-3p, hsa-miR-6506-5p, hsa-miR-4707-3p, hsa-miR-4510, hsa-miR-1234-3p, hsa-miR-302a-3p, hsa-miR-548as-5p, hsa-miR-548au-5p, hsa-miR-520b-3p, hsa-miR-6499-3p, hsa-miR-1910-3p,
hsa-miR-6817-3p, hsa-miR-3688-5p, hsa-miR-520c-3p, hsa-miR-5001-5p, hsa-miR-372-3p, hsa-miR-326, hsa-miR-548ar-5p, hsa-miR-6884-5p, hsa-miR-548i, hsa-miR-6892-3p, hsa-miR-6824-3p, hsa-miR-6885-3p, hsa-miR-520h, hsa-miR-485-5p, hsa-miR-650, hsa-miR-6715b-3p, hsa-miR-3184-3p, hsa-miR-204-5p, hsa-miR-4455, hsa-miR-4711-5p, hsa-miR-4478, hsa-miR-3664-3p, hsa-miR-4505, hsa-miR-4662a-3p, hsa-miR-7162-3p,
hsa-miR-6807-5p, hsa-miR-1260b, hsa-miR-510-5p, hsa-miR-4252, hsa-miR-4271, hsa-miR-4283, hsa-miR-5010-3p, hsa-miR-548j-5p, hsa-miR-2467-3p, hsa-miR-4739, hsa-miR-3973, hsa-miR-4537, hsa-miR-324-3p, hsa-miR-373-3p, hsa-miR-1248, hsa-miR-512-5p, hsa-miR-6783-5p
